Organism: Homo sapiens
Source: Harmonizome dataset GO Biological Process Annotations 2015
Set type: biological process

Genes (27):
ACOT1, ACSBG1, HACD2, HACD4, CYP4F2, ABCD1, PEX2, SLC27A4, ACOT4, ELOVL7, CYP4F12, HACD3, ELOVL3, ACOT2, ACAA1, ELOVL4, SLC27A6, ABCD2, SLC27A5, HSD17B4, TECR, ELOVL5, ABCD3, ACOX1, ELOVL2,
SLC27A2, ELOVL1

Set: very long-chain fatty acid metabolic process
The chemical reactions and pathways involving a fatty acid which has a chain length greater than C22. (Gene Ontology, GO_0000038)
Link: http://amigo.geneontology.org/amigo/term/GO:0000038
